Organism: Rattus norvegicus
Source: Gene Ontology annotations
Aspect: cellular component
Evidence codes: IEA electronic annotation; ISO sequence orthology; ISS sequence or structural similarity

Genes annotated directly (4):
- C9orf72 (C9orf72, member of C9orf72-SMCR8 complex): located in, ISS; IEA; ISO
- Ftl1 (ferritin light chain 1): located in, ISS; IEA; ISO
- LOC100360087 (ferritin light chain 1-like): located in, ISS; IEA; ISO
- Plekhm1 (pleckstrin homology and RUN domain containing M1): located in, ISS; ISO

Genes annotated directly: located in, ISO (7):
Ncoa4, Lamp1, Fth1, Map1lc3b, Lamp2, Cln3, Irgm

Genes annotated directly: located in, IEA (7):
- 4933416E14Rikl (RIKEN cDNA 4933416E14 gene like)
- Ftl1l1 (ferritin light chain 1 like 1)
- Ftl1l2 (ferritin light chain 1 like 2)
- Ftl1l5 (ferritin light chain 1 like 5)
- Ftl1l7 (ferritin light chain 1 like 7)
- LOC100362384 (ferritin light chain 1-like)
- LOC120102993 (ferritin light chain 1-like)

Genes annotated directly: located in, IEA; ISO (4):
- Pik3c3 (phosphatidylinositol 3-kinase, catalytic subunit type 3)
- Map1lc3a (microtubule-associated protein 1 light chain 3 alpha)
- Lrrk2 (leucine-rich repeat kinase 2)
- Sqstm1 (sequestosome 1)

Further genes annotated to more specific terms (6):
- Gaa (alpha glucosidase)
- Rab30 (RAB30, member RAS oncogene family)
- Rab39a (RAB39A, member RAS oncogene family)
- RT1-Da (RT1 class II, locus Da)
- RT1-Db1 (RT1 class II, locus Db1)
- Stx17 (syntaxin 17)

GO term: autolysosome
A type of secondary lysosome in which a primary lysosome has fused with the outer membrane of an autophagosome or amphisome. It is involved in the second step of autophagy in which it degrades contents with acidic lysosomal hydrolases.
Identifier: GO:0044754
Synonyms: AVd; degrading autophagic vacuole
Parent terms: is a secondary lysosome
Child terms with annotated genes: autolysosome membrane (6); autolysosome lumen (1)
